pituitary-dependent Cushing's disease
Danio rerio, Alliance of Genome Resources disease annotations

A disease of the PITUITARY GLAND characterized by the excess amount of ADRENOCORTICOTROPIC HORMONE secreted. This leads to hypersecretion of cortisol (HYDROCORTISONE) by the ADRENAL GLANDS resulting in CUSHING SYNDROME.

Identifier: DOID:3946
Synonyms: Cushing disease; inappropriate ACTH secretion syndrome; Inappropriate Adrenocorticotropic Hormone Secretion; overproduction of ACTH; Pituitary ACTH Hypersecretion; Pituitary Cushing Disease
Parent terms: is a hyperpituitarism
Evidence codes: IEA electronic annotation

Associated genes (1):
- scg5 (secretogranin V): implicated via orthology, IEA based on Scg5 (Mmu)
